Compound: VI-0134
Species: Homo sapiens
Database: DGIdb

Targets (5):
- HTR3B (5-hydroxytryptamine receptor 3B): TdgClinicalTrial
- HTR3D (5-hydroxytryptamine receptor 3D): TdgClinicalTrial
- HTR3A (5-hydroxytryptamine receptor 3A): TdgClinicalTrial
- HTR3E (5-hydroxytryptamine receptor 3E): TdgClinicalTrial
- HTR3C (5-hydroxytryptamine receptor 3C): TdgClinicalTrial
